Organism: Mus musculus
Source: DIANA-TarBase v9

Targets supported by HITS-CLIP (252):
Aars1, Abl2, Acin1, Acvr1b, Adam9, Alg9, Ankhd1, Ankrd12, Ankrd17, Ap3d1, Apbb2, Appbp2, Arfgap3, Arhgap21, Arhgap23, Arhgap5, Arid4b, Armc8, Asb4, Asxl2, Atf7, Atxn10, Atxn7, B4galt6, Bag6,
Baz1b, Bcl2l2, Bicd2, Bicra, Birc6, Bltp1, Btbd3, Bzw2, Calm1, Carm1, Cast, Cbfa2t2, Ccdc88a, Ccn4, Ccnc, Ccnl2, Cd164, Cdk19, Cep170, Cggbp1, Chd7, Chd9, Chfr, Chmp5, Clptm1l,
Cnot4, Col12a1, Col5a2, Copa, Crebbp, Ctdspl2, Cyld, Daam1, Dazap2, Dctn3, Des, Dolpp1, Dst, Dyrk1a, Ecpas, Eea1, Eif4b, Eif4e, Eif4g1, Eif5, Epb41l3, Epc2, Epg5, Ergic2, Etfa,
Extl3, Fam91a1, Fbn1, Fbxw2, Fbxw7, Fez1, Flna, Fnip1, Foxj3, Foxo1, Frmd6, Frmpd1, Fzd5, Gata4, Gdpd1, Get3, Git1, Gm49027, Gnas, Gprc5b, Gsn, Hectd2, Hexim1, Hipk1, Hipk3,
Hk1, Hnrnpdl, Hnrnph1, Hnrnpk, Hspa5, Hspg2, Huwe1, Igf2r, Il6st, Ino80, Ipo13, Itch, Itpripl2, Kat5, Kctd20, Kdm5b, Kdm7a, Klhl20, Kpna1, Larp1, Lcor, Lpgat1, Lrpprc, Lrrc8c, Luzp1,
Maco1, Map1a, Mapk1, Mat2a, Mcl1, Metrnl, Mknk2, Mob4, Msn, Msrb3, Mtf2, Mtr, Mtss1, Mycbp2, N4bp1, Naprt, Nars1, Nbr1, Nek7, Nemf, Neo1, Net1, Nf1, Nfat5, Nup155,
Odc1, Osbpl8, Oxsr1, Pacsin2, Pcdh1, Pde4dip, Phf20, Pikfyve, Plec, Plekha5, Ppfibp1, Ppid, Ppp3ca, Ppp4r2, Ppp5c, Prpf39, Prrc2c, Ptpra, Pum2, Pwwp2a, Pygo2, Rab11fip2, Rab40c, Rad9b, Ralgapa1,
Ranbp10, Rasal2, Rmnd5a, Rnf213, Rnf38, Rpl7, Rps5, Runx3, Samd8, Scd2, Sdf2, Sec24c, Sec63, Septin11, Sertad2, Setd5, Sf1, Sf3b1, Sh2b3, Slc7a6, Smad2, Smarca4, Smarcd1, Smchd1, Smg1,
Son, Sptan1, Srrm1, Srsf6, Stk4, Susd6, Svil, Synpo2l, Tax1bp1, Tbl1xr1, Tcp1, Tead1, Tgfbr1, Thg1l, Tlk1, Tln1, Tm9sf2, Tmem168, Tmem9, Tnc, Tnnc1, Tnpo2, Tnrc6b, Tob1, Top2b,
Trappc1, Trio, Trp53bp2, Tsc22d2, Ttn, Tubb5, Txnl1, Ubn2, Uri1, Usp20, Usp28, Usp47, Usp9x, Vcl, Vkorc1l1, Vps13d, Wasf2, Washc5, Wdr26, Wipi1, Wnk1, Ywhag, Zfand5, Zfp451, Zfp871,
Zfr, Zzz3

Targets supported by HITS-CLIP, Other, Western Blot, qPCR (1):
- Pten (phosphatase and tensin homolog)

Targets supported by qCLASH (1):
- Tmem38b (transmembrane protein 38B)

microRNA: mmu-miR-486a-5p
